# GO0060021 palate development

Organism: Rattus norvegicus
Source: miEAA, miRWalk GO mature

microRNAs (4):
rno-miR-146a-5p, rno-miR-29a-3p, rno-miR-29b-3p, rno-miR-29c-3p
